GO0048103 somatic stem cell division
Mus musculus, miEAA, miRWalk GO mature

microRNAs (14):
mmu-miR-221-3p, mmu-miR-16-5p, mmu-miR-222-3p, mmu-miR-34a-5p, mmu-miR-200b-3p, mmu-miR-494-3p, mmu-miR-146a-5p, mmu-miR-15a-5p, mmu-miR-223-3p, mmu-miR-758-3p, mmu-miR-31-5p, mmu-miR-7b-5p, mmu-miR-149-5p, mmu-let-7b-5p
